# phosphatidylinositol 3-kinase/protein kinase B signal transduction

Organism: Homo sapiens
Source: Gene Ontology annotations
Aspect: biological process
Evidence codes: IBA biological aspect of ancestor; IC inferred by curator; IDA direct assay; IEA electronic annotation; IGI genetic interaction; IMP mutant phenotype; ISS sequence or structural similarity; NAS non-traceable author statement; TAS traceable author statement

An intracellular signaling cassette that starts with phosphatidylinositol 3-kinase (PI3K) activation, production of phosphatidylinositol 3-phosphate (PI3P), activation of PDK1, which recruits and ending with the activation of protein kinase B (PKB, also known as Akt). PI3K is activated by cell surface receptors. Note that PTEN is an inhibitor of the pathway.

Genes annotated directly (36):
- ADAM17 (ADAM metallopeptidase domain 17): involved in, IMP (part of response to UV-A; causally upstream of positive regulation of G1/S transition of mitotic cell cycle; occurs in keratinocyte) PMID:18483258
- AKT1 (AKT serine/threonine kinase 1): involved in, IMP (part of response to UV-A; causally upstream of positive regulation of G1/S transition of mitotic cell cycle; occurs in keratinocyte) PMID:18483258; IDA (part of complement receptor mediated signaling pathway) PMID:19162005; IDA (occurs in saphenous vein; part of interleukin-18-mediated signaling pathway) PMID:21321938; NAS PMID:21711983; 5 more
- ATG14 (autophagy related 14): involved in, IDA PMID:21062745
- C1QBP (complement C1q binding protein): involved in, IMP PMID:16177118
- CD160 (CD160 molecule): involved in, IDA PMID:17307798
- EDN1 (endothelin 1): involved in, IDA (part of G protein-coupled receptor signaling pathway) PMID:17078114
- EGFR (epidermal growth factor receptor): involved in, IMP (part of response to UV-A; causally upstream of positive regulation of G1/S transition of mitotic cell cycle; occurs in keratinocyte) PMID:18483258
- ERBB2 (erb-b2 receptor tyrosine kinase 2): involved in, IDA PMID:7556068
- ERBB3 (erb-b2 receptor tyrosine kinase 3): involved in, IDA PMID:7556068
- FCGR3A (Fc gamma receptor IIIa): involved in, IDA PMID:23024279
- GATA3 (GATA binding protein 3): involved in, ISS; IEA
- GSK3B (glycogen synthase kinase 3 beta): involved in, IEA
- IGF1R (insulin like growth factor 1 receptor): involved in, IC PMID:7541045
- IRS1 (insulin receptor substrate 1): involved in, IDA PMID:7782332; IBA
- LRP2 (LDL receptor related protein 2): involved in, IGI with APP (occurs in neuron) PMID:27241555
- MTOR (mechanistic target of rapamycin kinase): involved in, IDA PMID:29424687
- NYAP1 (neuronal tyrosine phosphorylated phosphoinositide-3-kinase adaptor 1): involved in, IEA; ISS; IBA
- NYAP2 (neuronal tyrosine-phosphorylated phosphoinositide-3-kinase adaptor 2): involved in, IEA; ISS; IBA
- PDK1 (pyruvate dehydrogenase kinase 1): involved in, IDA PMID:9427642
- PDPK1 (3-phosphoinositide dependent protein kinase 1): involved in, IDA (has input GSK3B) PMID:9373175
- PEAR1 (platelet endothelial aggregation receptor 1): involved in, IEA
- PIK3C3 (phosphatidylinositol 3-kinase catalytic subunit type 3): involved in, IEA
- PIK3CA (phosphatidylinositol-4,5-bisphosphate 3-kinase catalytic subunit alpha): involved in, IGI with VEGFA (occurs in endothelial cell of umbilical vein; part of vascular endothelial growth factor signaling pathway) PMID:30496354; IEA; IBA; ISS (part of negative regulation of actin filament depolymerization; part of response to muscle stretch) PMID:30568254
- PIK3CB (phosphatidylinositol-4,5-bisphosphate 3-kinase catalytic subunit beta): involved in, IMP (part of sphingosine-1-phosphate receptor signaling pathway; part of positive regulation of endothelial cell migration; occurs in endothelial cell of umbilical vein) PMID:18558630; TAS PMID:21321382; IMP PMID:25339672; IGI with VEGFA (part of negative regulation of sprouting angiogenesis; occurs in endothelial cell of coronary artery) PMID:30496354; 3 more
- PIK3CD (phosphatidylinositol-4,5-bisphosphate 3-kinase catalytic subunit delta): involved in, TAS PMID:17290298; IMP PMID:25339672; IGI with EGF, FGF2, VEGFA (occurs in microvascular endothelial cell; part of vascular endothelial growth factor receptor signaling pathway; part of positive regulation of cell migration; occurs in retina; occurs in microvascular endothelial cell) PMID:31915155; IEA; 1 more
- PIK3CG (phosphatidylinositol-4,5-bisphosphate 3-kinase catalytic subunit gamma): involved in, IDA PMID:12507995; TAS PMID:17290298; IMP (part of sphingosine-1-phosphate receptor signaling pathway; part of positive regulation of endothelial cell migration; occurs in endothelial cell of umbilical vein) PMID:18558630; IMP (part of regulation of angiogenesis) PMID:21840392; 2 more
- PIK3R1 (phosphoinositide-3-kinase regulatory subunit 1): involved in, IMP (causally upstream of positive regulation of smooth muscle cell proliferation; part of interleukin-18-mediated signaling pathway; occurs in saphenous vein) PMID:21321938; IDA (part of insulin-like growth factor receptor signaling pathway) PMID:7782332; ISS; IEA
- PIK3R2 (phosphoinositide-3-kinase regulatory subunit 2): involved in, IDA PMID:23604317; IEA
- PIK3R3 (phosphoinositide-3-kinase regulatory subunit 3): involved in, IMP (occurs in umbilical cord; occurs in endothelial cell of vascular tree; has input AKT1; occurs in endothelial cell of umbilical vein; has input AKT1) PMID:28341552; IEA
- PIK3R4 (phosphoinositide-3-kinase regulatory subunit 4): involved in, IDA PMID:21062745
- PLEKHA1 (pleckstrin homology domain containing A1): involved in, IDA PMID:12101241
- RGCC (regulator of cell cycle): involved in, IDA (part of complement receptor mediated signaling pathway) PMID:19162005; IBA
- STAT3 (signal transducer and activator of transcription 3): involved in, IDA (part of negative regulation of inflammatory response to wounding) PMID:27830702
- TYRO3 (TYRO3 protein tyrosine kinase): involved in, NAS PMID:10627473
- XBP1 (X-box binding protein 1): involved in, IDA PMID:23529610
- ZFP36L1 (ZFP36 like 1 zinc finger CCCH-type): involved in, IDA PMID:15538381

Genes annotated directly: involved in, IBA (6):
MYO16, IRS4, PIK3C2B, PIK3C2A, IRS2, PIK3C2G

Genes annotated directly: involved in, ISS (5):
- NF1 (neurofibromin 1)
- GAB2 (GRB2 associated binding protein 2)
- PIK3R5 (phosphoinositide-3-kinase regulatory subunit 5)
- MKRN2 (makorin ring finger protein 2)
- SRPK2 (SRSF protein kinase 2)

Identifier: GO:0043491
Synonyms: phosphatidylinositol 3-kinase signaling/protein kinase B signal transduction; PI3K-PKB/Akt pathway; PI3K/Akt signal transduction; PI3K/PKB signal transduction
Parent terms: is a intracellular signaling cassette
